Organism: Sus scrofa
Source: Gene Ontology annotations
Aspect: biological process
Evidence codes: IEA electronic annotation

Genes annotated directly: involved in, IEA (4):
EFNB2, TNF, EPHA4, ALOX5

GO term: positive regulation of leukocyte adhesion to arterial endothelial cell
Any process that activates or increases the frequency, rate or extent of leukocyte adhesion to arterial endothelial cell.
Identifier: GO:1904999
Synonyms: up regulation of leukocyte adhesion to arterial endothelial cell; up-regulation of leukocyte adhesion to arterial endothelial cell; upregulation of leukocyte adhesion to arterial endothelial cell
Parent terms: is a positive regulation of leukocyte adhesion to vascular endothelial cell; is a regulation of leukocyte adhesion to arterial endothelial cell
Regulates: positively regulates leukocyte adhesion to arterial endothelial cell
